microRNA set: Zfp563
Species: Mus musculus
Database: miEAA, miRTarBase mature

microRNAs (2):
- mmu-miR-26a-5p
- mmu-miR-26b-5p
